Organism: Homo sapiens
Source: Harmonizome dataset TargetScan Predicted Nonconserved microRNA Targets
Set type: microRNA
Association: target gene-microRNA associations predicted using nonconserved miRNA seed sequences
Measurement: association by computational motif search

Genes (704):
SLC35F2, TCN1, GPR174, RNASE11, DDT, ANKEF1, RAD21, TMEM174, AGAP2, NT5E, IL22RA2, LDHB, ATP10B, FGF14, LCP2, NOX1, HBP1, FAT3, SOS1, DCAF15, SLC15A5, SGMS2, RASGRF1, DSE, DDX21,
SLC39A11, SPATA45, LMOD2, INTS6, C2CD4A, PKN2, ZSCAN23, KHSRP, CDCA4, MRE11, ZNF184, ANKRD34B, OPHN1, OXTR, COL1A2, NSD3, USP30, PPP1R15B, MFGE8, VSX2, MED11, ZNF705D, ZNF705A, MRPL35, NCAPG2,
CEACAM8, PLAT, VANGL1, NAALADL2, PCDHGB7, CD300LG, S100Z, FRMD6, AFDN, MLLT10, ZKSCAN7, HSD3B2, DCAF12L2, MSRB3, MAP3K9, GSTM4, MID1, KCNRG, APOO, KRTAP17-1, RBP3, PRKX, BTBD10, BRD3, RFX3,
FAM81A, ERCC8, TRERF1, GPR107, CCDC73, RLIM, CRIP3, RCOR3, PGK1, ENTPD1, NUDT5, MTO1, ADGRE1, WDPCP, MMP11, CASR, ZNF493, HS3ST3B1, MTMR4, CD1A, CNKSR3, CDHR3, RTCB, CCNA2, ZNF384,
MFF, KCNJ1, TMEM205, SNN, CNRIP1, ZNF385B, PEX1, NTRK2, ASTN1, LANCL2, WT1, BRD2, PPP4R1, CHRAC1, DYNC1LI1, SCIN, MFN2, PEAK1, DPH6, HOOK3, ADAMTS16, DRC3, OGFOD1, MYF5, EFEMP1,
CRYBB1, HOXD9, ST6GALNAC2, TCF24, ITGA9, SEPTIN6, SPAST, SLC26A8, ERH, CTSZ, TMEM120B, EGFL8, CMAS, SMC5, CPS1, PANK1, CWF19L2, ELOVL3, CAMKK1, ADRB1, WDR64, HSPA4, BAALC, ARL14EPL, IQCK,
STAT5B, SIRPD, TNFSF4, FOXRED2, PCGF6, UBE2W, C20orf141, NECAP1, ST8SIA4, EPHA5, MARCHF1, TMEM225B, LRRC59, MCM9, FOXP2, CHN1, GABRE, B3GALNT1, TBC1D2, HOXB2, APOBEC3F, DHX32, ACRV1, STK4, DUSP1,
SOHLH2, KMT5A, ZNF680, CCDC102B, FCGR3B, UBOX5, IFT38, NEFH, MAP3K7CL, LCORL, ARRB2, FAM111A, ATXN7L1, RBM11, ZNF737, SOX9, TBC1D28, CCDC169-SOHLH2, FBXW11, CLDN1, BRCC3, FPR2, SHC3, COL4A1, PDZD7,
FZD10, RUSC1, DENND4A, TROAP, RMDN1, ZFP91, TLL2, WNT10B, KCNA6, RAD51D, SVBP, DNAAF6, TMTC2, LTA4H, RAB6A, DEFB127, MAOB, STRN3, USP14, ADAM2, ANKRD22, POU3F1, SLC25A42, CNR1, CREM,
SMU1, TANGO6, DCLK1, DCAKD, ELP3, CCDC169, TPGS2, PSMA8, RHOXF1, PIAS3, CEP170, MTFR2, C8orf34, NCOA2, RANBP6, NHSL1, AP3M1, SPTLC2, ANKRA2, UFSP2, FMO4, PDK3, MORC4, APOBEC3A, APOBEC3B,
TGFA, YJU2B, DENND1B, HMGN3, PUS10, CAPN2, GPX6, CHRNA3, PFKFB2, APLNR, FKBP15, SULT1E1, XRRA1, PLEKHG1, SRP68, CCDC34, NME6, HS6ST1, ANLN, TRIM52, EFR3A, BMP3, COL9A1, BSPH1, C3orf52,
ANXA3, FAM110B, SNAPC2, TXK, ERO1A, AP3D1, C11orf16, TM4SF4, RRM2B, ACAT1, SLC2A12, ZNF549, S100A7A, MTHFD1L, SPOCK3, RNF2, NDUFAF4, RMI2, C18orf54, PIANP, WASHC3, APOBEC3G, CAV3, NEBL, VDAC1,
ATP2B4, IDE, HSD11B1L, CNGA3, OMD, KRTAP2-1, LAMP2, SH3PXD2B, SRRM1, CD80, MARF1, CXCL13, ZC3H13, BNC1, SELE, HS6ST3, APBB2, PTGS1, KCNJ8, PICALM, TNNI1, ACLY, NFATC2IP, ESRP1, ADPGK,
PAX7, KCNIP1, DERL1, EDRF1, SLC25A20, PHF3, CFAP65, GCSH, NEDD4, XPNPEP3, LARS1, UBAC2, PKP2, LDHAL6B, ADCY10, FCGR2B, STAU2, CAP2, AJUBA, RPL9, DNMBP, SLC12A6, CKAP2L, JTB, MYOZ3,
GTSF1, MOXD1, TMEM178A, ERP27, PPM1N, FAM76A, KCNC4, POLA1, SMCHD1, ZNF599, SEMA4A, CAVIN1, DNASE2B, RAB6C, TMOD2, CCND2, SUMO3, PIP5K1A, KYAT1, LGMN, SNAPIN, IRS2, RAB3D, MB, CD163,
FOXA2, SUZ12, CDC50A, ZNF461, ADAM19, RAB3B, SKA2, VANGL2, PRR23C, TOX, SLITRK6, GDI2, JPH4, SLC16A1, ASB8, SLC25A45, MAVS, CREB1, HSPA1L, CLEC4E, PIP4K2C, C19orf44, ZNHIT6, PRMT2, SMCO1,
ZHX2, SERTM1, NUFIP2, PMP2, VPS52, NRXN1, MIR205HG, UBE2NL, IL17D, SBF2, GAB1, SLC6A15, ABTB2, POLI, UBE4A, SLC36A2, CHP1, LMNB1, WIPF2, TLX3, ATP6V1C1, CIBAR2, AP3B1, ALDH4A1, STARD7,
C15orf62, DUSP19, DNER, BPI, DLX6, KNG1, CD244, VSIG1, IQCH, CCDC140, EMB, AEN, LMO7, FAM120C, CES4A, REV1, ZNF223, KLF11, FAM120AOS, NPAS3, STYX, TBXT, AWAT2, SPTLC3, HLA-A,
UTRN, TRPM7, MAGT1, SAP18, LYAR, TRPV1, FBLN5, LYZL6, ZNF844, ADGRF2P, SLC13A3, DNAJB6, PAIP1, GIGYF2, DDX51, NLRP8, SERTAD4, ERG28, CD84, RB1CC1, LCP1, MAF, UCHL5, PORCN, PXT1,
PPP1R12B, MLLT11, TLCD3A, RUNX2, ERBB3, LOC100505549, NEURL1B, C1orf50, CIMAP3, TUBE1, BNIP2, LSM5, TMEM97, CLN5, KRTAP4-9, PLA2G4D, NRXN2, PHLDA1, ALDH1A1, ZNF263, SORCS1, CMKLR1, FMO5, ANO4, SLC16A2,
ASB14, EXOC8, PSRC1, SAG, SEC23IP, KIF21B, TP63, PYGO2, CEACAM5, SERINC5, DNAJA4, CHST4, ANKRD36B, NUP205, NAA25, CSNK1G3, TIMELESS, SLC38A4, SETD7, NUDT10, CETN1, KRTAP5-10, HDX, SLC36A1, UBXN7,
FOXD4, ACTN2, SULT4A1, MS4A14, LRBA, ZNF260, SLC35H1, MLH3, MSN, FGD4, PPIL1, CYB5D1, C5orf15, GPR12, FOXD4L1, PLA2G6, SUFU, TPTE2, PPP3CA, ZNF492, MS4A4A, COLGALT1, SMARCD1, KPNA1, ZNF277,
ZC3H11A, RFT1, STARD3, HTR7, ISM1, POLM, SPRR4, IFNA16, MGLL, SUDS3, DAZL, BPIFA1, IFNA10, GGACT, TPTE, DAZ2, UHRF2, BTN2A2, VNN1, PSMB4, STAB2, SPOP, CITED2, FAM234B, AR,
RND3, COG5, DAZ4, DAZ1, RALBP1, DAZ3, SP140L, COL5A2, TCF7L1, TREM1, PTGER3, AIFM2, TBR1, KCTD14, PLPPR4, MAN1A2, CHKB, SALL1, SFRP5, CCBE1, CEP68, SOX12, MMRN1, HGF, KCNE1,
ITSN1, CYP7A1, NDE1, TRIM14, SLC22A12, KRTAP4-1, SDHD, UBAP2, MYADM, ZNF439, SLC44A5, FOSL1, CDCA8, MLPH, MAPK1, TLN2, NDUFC2-KCTD14, LRRC15, ZNF785, KLK3, CENPE, NECAP2, CNTLN, CSTA, NF1,
LEKR1, FLI1, CDH12, SARNP, HCN4, PRPF40B, NHLH1, MEF2B, KRTAP5-2, SMAD7, GABRR1, EDNRA, OLIG2, RTN1, IFNA4, IFNA17, CLIP2, NR2E1, IFI6, PI4K2B, SSC4D, MICAL3, PLSCR2, SLC35B4, BORCS8-MEF2B,
PABIR2, SLC19A2, KRT72, FBXO27, TTLL6, VAV3, KRTAP5-11, PIM1, FAM171B, PRKAA1, CEP63, ANGPTL1, APOL2, SLC9A2, BET1L, SHQ1, DLGAP1, KDM5B, ENO2, PDE4DIP, FOXE3, ZGRF1, CLEC3A, RPL36AL, DNAAF4,
MRPL9, ZNF317, ASTN2, ERVV-2, CTNND1, ABI2, POU4F2, RIPK1, ZBTB14, GCH1, SLC38A7, POLR2J, HUNK, NVL, FAM133A, SLC1A2, SEC61A1, ZCCHC24, BBOX1, SHROOM1, DKK3, UTP14C, METTL15, EYA1, TMED9,
GRB10, AAR2, GPRASP1, LAMP5

Set: hsa-miR-3185
Link: http://www.targetscan.org/cgi-bin/targetscan/vert_70/targetscan.cgi?mirg=hsa-miR-3185
